Organism: Caenorhabditis elegans
Source: WormEnrichr library GO Molecular Function GeneRIF Predicted zscore
Set type: genes predicted for the term from their co-expression with genes already linked to it

Genes (200):
afd-1, agef-1, ama-1, apa-2, apc-17, attf-3, bltp-2, C06B8.7, C09F9.2, C14B9.2, C15H9.4, C53C11.5, cam-1, cand-1, cbp-1, cdh-1, cdh-3, cdh-4, cdh-5, chc-1, chd-3, chd-7, cip-2A, cmtr-1, cnt-2,
cogc-1, cogc-4, copa-1, cpt-1, crb-1, crt-1, csk-1, cst-2, cyk-1, daf-2, daf-8, dapk-1, dcaf-1, ddr-2, dep-1, dip-2, dlg-1, dnbp-1, dre-1, dys-1, eel-1, egl-27, enpl-1, epg-5, epi-1,
F10G8.8, F39C12.1, F46H5.4, F54B3.1, fasn-1, fbn-1, fbxl-3, fhip-1, fln-2, frm-5.1, gck-4, gei-8, gex-2, gex-3, gon-2, gop-1, H05C05.1, hecd-1, hgap-2, hlb-1, hpo-11, hrpr-1, hsp-3, hum-1, igcm-1,
igdb-2, jac-1, lact-5, lam-1, lam-2, let-268, let-526, let-711, let-765, lgl-1, lin-13, lin-17, lin-59, lpd-3, lrk-1, lrp-1, lrp-2, lst-6, madd-2, magi-1, magu-1, mel-28, mig-38, mrck-1, mrp-1,
mrp-5, mtm-5, myrf-2, ncam-1, nid-1, nlr-1, noah-1, noah-2, npp-3, nurf-1, nxf-1, pad-1, pamn-1, pan-1, par-1, pat-3, pezo-1, phka-1, phkb-1, piki-1, pis-1, pkn-1, pld-1, plx-1, plx-2,
pqn-87, prp-8, ptp-3, R148.3, rbc-1, rbc-2, rde-12, rga-9, rgl-1, rig-4, rme-8, rpm-1, sax-3, sca-1, sdc-3, sel-2, set-16, sfa-1, shn-1, sma-1, sma-9, smc-4, smg-1, smgl-1, snrp-200,
spc-1, sptf-3, ssl-1, sup-37, syd-2, syg-1, sym-1, T04B8.5, T24B8.7, T28C6.7, tag-151, tat-5, tbc-11, tbc-14, tbc-9, tcer-1, ten-1, tftc-1, tln-1, toca-1, toe-1, tol-1, trr-1, tub-2, ubr-1,
ubr-4, uggt-1, unc-116, unc-33, unc-40, unc-44, unc-5, unc-70, unc-73, uso-1, vab-1, vab-10, vps-11, vps-13D, vps-50, W01C8.5, wdfy-3, wdr-62, Y32H12A.8, Y39G10AR.11, Y45F10D.7, Y71G12B.13, Y75B8A.13, Y75B8A.6, zoo-1

Gene set: amino acid binding (GO:0016597)
